Organism: Homo sapiens
Source: ChEA3 tissue library, pancreas
Content: genes co-expressed with the factor in samples of this tissue

Co-expressed genes (300):
UTRN, STK38, ADD3, SPECC1, MAP3K1, H4C11, PPP1R12A, ARAP2, PKP4, H2AC17, H1-3, SMARCC1, L3MBTL3, H4C6, PRKX, UACA, BAZ1A, PREX2, H2AC14, H2BC10, LCP1, BCL11B, RESF1, H3C11, LIMD2,
ZC3H13, PIK3R1, CGNL1, H2AC7, PPFIBP1, APAF1, H2BC13, LSP1, RFTN1, PLEKHG1, H2AC8, TRBC2, FNBP1, H3C7, SLA, AC009950.1, RBMS1, IQGAP2, STK10, C1orf115, MOB3A, STK17B, LRCH1, RIPOR2, ROCK1,
RASSF2, CNTRL, DISC1, DOCK8, AKNA, PIK3CD, TET3, H2BC7, DEF6, AIF1L, HLA-DPB1, IRF8, SLC7A7, GMIP, AGO4, MYO1F, H2AC4, BMP2K, WAS, CSK, SEPTIN6, SP140, FRAT2, H2AC16, UPF2,
H2AC21, PLEKHO2, FGD3, PTPN6, PDE7A, CARD8, FCGR3A, GVINP1, BARD1, DCP2, CEP128, H2AC13, KLF2, H2BC17, NBPF10, CWF19L2, MEF2C, H1-5, RASSF3, SASH3, SNX20, FGR, CD2, H3C8, SPI1,
GIMAP2, IFI16, RP11-686D22.10, FOXO4, GPSM3, CWC22, PLEKHO1, APOL3, H4C13, APBB1IP, AC005086.3, GYPC, SKAP1, JAML, TRAC, ZFP91-CNTF, KIF1C, GZMH, ARHGAP25, OIT3, ARHGAP9, NKG7, KIF21B, H2BC14, H3C4,
TBC1D31, MSL3, GIMAP4, PTPRCAP, MYO1G, CCL14, ARHGAP30, RCSD1, BCL11A, IL16, NCF4, IKZF1, ABI3, ICAM3, LCP2, GIMAP5, LUZP1, EPSTI1, GZMA, ZNF385A, CCDC18, RBM38, SIGLEC9, FAM78A, HCLS1,
MSANTD3-TMEFF1, PIK3R5, ATF7IP, SLAMF6, TRAK2, INPP5D, CD52, NCKAP1L, CSPP1, IWS1, EVI2B, GIMAP7, GIMAP6, ZNF362, GNLY, CYTIP, TBX21, CD48, DOCK2, PIK3CG, TFEC, CD3E, FCRL6, STK4, FYB1,
CTB-133G6.1, CD53, CCDC69, TMEM71, CEP135, DOK3, NHSL2, AL078584.1, JCAD, THEMIS, H2BC9, CASP8AP2, GIMAP1, PHOSPHO1, NBPF26, KLRB1, SLC25A37, IRAG2, CNN2, AIF1, TRAT1, C19orf38, PSTPIP1, YPEL4, ERBIN,
HSPA12B, NFATC3, GPR174, HCK, PRDM1, ITSN1, ERG, TAGAP, MECOM, CX3CR1, RNF168, ZEB2, SNAI3, GIMAP8, TYROBP, NIN, FLI1, ARHGEF6, ARHGDIB, PTPN22, TASL, TIPE2, CYTH1, TET1, NHERF2,
IL2RB, RASA3, FGFBP2, HYCC1, MTMR14, TUT7, CELF2, ARRB2, TLR4, FLACC1, PLEK, RP11-75L1.2, MEOX2, PPP1R18, PRF1, PIP4K2A, PALMD, LILRA4, CASP1, TRANK1, DTHD1, PYHIN1, ITGAM, MBNL3, STRADB,
LCK, TRGC2, LST1, RAB8A, TAOK3, CD244, C22orf46P, BCL2, CALHM6, SYK, WIPF1, PTPRC, CST7, CYTH4, CHD1, UBASH3A, MATK, EMILIN2, TRIM24, NCF1B, EPB41, TRAF3IP3, GZMB, TRBC1, GAPT,
PRKCQ, SCAF11, MNDA, DYNC2I1, LYN, CD37, NCF2, CPAP, EVI2A, HIP1, KLRC4-KLRK1, STAP1, MYL12A, HVCN1, CEACAM21, KHDRBS2, RAC2, CORO1A, PRKCB, AC013264.1, H2AC11, LY86, HBA2, ZCCHC7, LILRA1

Transcription factor: REST (RE1 silencing transcription factor)
